Organism: Xenopus laevis
Source: Gene Ontology annotations
Aspect: biological process
Evidence codes: IEA electronic annotation; ISS sequence or structural similarity

Genes annotated directly (2):
- supt5h.S (SPT5 homolog, DSIF elongation factor subunit S homeolog): acts upstream of or within, IEA
- znf326.S (zinc finger protein 326 S homeolog): acts upstream of or within, ISS

Further genes annotated to more specific terms (18):
brd4.L, brd4.S, cdk9.L, cdk9.S, gtf2f1.L, ppp1r10.S, rnf168.L, rnf8.L, rnf8.S, supt16h.L, supt16h.S, supt4h1.L, tox4.L, tox4.S, wdr82.L, wdr82.S, zmynd11.L, zmynd11.S

GO term: regulation of DNA-templated transcription elongation
Any process that modulates the frequency, rate or extent of transcription elongation, the extension of an RNA molecule after transcription initiation and promoter clearance by the addition of ribonucleotides catalyzed by a DNA-dependent RNA polymerase.
Identifier: GO:0032784
Synonyms: regulation of DNA-dependent transcription, elongation; regulation of DNA-templated transcription, elongation; regulation of transcription elongation, DNA-dependent
Parent terms: is a regulation of DNA-templated transcription
Regulates: regulates DNA-templated transcription elongation
Child terms with annotated genes: negative regulation of DNA-templated transcription, elongation (7); positive regulation of DNA-templated transcription, elongation (12); regulation of transcription elongation by RNA polymerase II (16)
